leukocyte chemotaxis
Danio rerio, ZFIN single-gene phenotypes, by affected structure or process

The movement of a leukocyte in response to an external stimulus.

Identifier: GO:0030595
Synonyms: immune cell chemotaxis; leucocyte chemotaxis
Parent terms: is a leukocyte migration; is a cell chemotaxis
Child terms with annotated genes: macrophage chemotaxis (4); granulocyte chemotaxis (5)
Aspect: biological process

Genes whose perturbation gives this phenotype (1):
- nsmaf (neutral sphingomyelinase (N-SMase) activation associated factor): (process quality) zf149Tg + MO1-nsmaf + MO2-nsmaf ZDB-PUB-120718-43

Further genes annotated to more specific terms (8):
- spint1a (serine peptidase inhibitor, Kunitz type 1 a)
- duox (dual oxidase)
- snapc1b (small nuclear RNA activating complex, polypeptide 1b)
- p2rx7 (purinergic receptor P2X, ligand-gated ion channel, 7)
- lta4h (leukotriene A4 hydrolase)
- il1b (interleukin 1, beta)
- clint1a (clathrin interactor 1a)
- csf1ra (colony stimulating factor 1 receptor, a)
